Compound: AZELASTINE HYDROCHLORIDE
Species: Homo sapiens
Database: DGIdb

Targets (4):
- HRH1 (histamine receptor H1): inhibitor; ChEMBL
- JUN (Jun proto-oncogene, AP-1 transcription factor subunit): DTC
- IDH1 (isocitrate dehydrogenase (NADP(+)) 1): DTC
- CYP3A4 (cytochrome P450 family 3 subfamily A member 4): DTC
